microRNA set: mir-331
Organism: Homo sapiens
Source: miEAA, miRBase Family precursor

microRNAs (1):
- hsa-mir-331
